Organism: Mus musculus
Source: Gene Ontology annotations
Aspect: biological process
Evidence codes: ISO sequence orthology; ISS sequence or structural similarity

Genes annotated directly (1):
- Egr1 (early growth response 1): involved in, ISS; ISO

Further genes annotated to more specific terms (2):
Pdgfb, Pdgfrb

GO term: glomerular mesangial cell proliferation
The multiplication or reproduction of glomerular mesangial cells, resulting in the expansion of the population.
Identifier: GO:0072110
Parent terms: is a cell proliferation involved in kidney development; part of glomerular mesangium development
Child terms with annotated genes: metanephric glomerular mesangial cell proliferation involved in metanephros development (2)
